Organism: Homo sapiens
Source: MSigDB 2026.2.Hs, Human Phenotype Ontology

Members (72):
- MSH2 (mutS homolog 2)
- PMS2 (PMS1 homolog 2, mismatch repair system component)
- LRP1 (LDL receptor related protein 1)
- MTAP (methylthioadenosine phosphorylase)
- ABCA5 (ATP binding cassette subfamily A member 5)
- PMS1 (PMS1 homolog 1, mismatch repair system component)
- IFNG (interferon gamma)
- ATP6V1B2 (ATPase H+ transporting V1 subunit B2)
- SUFU (SUFU negative regulator of hedgehog signaling)
- KCNN3 (potassium calcium-activated channel subfamily N member 3)
- ZNF862 (zinc finger protein 862)
- PRKAR1A (protein kinase cAMP-dependent type I regulatory subunit alpha)
- SDHC (succinate dehydrogenase complex subunit C)
- SPTBN1 (spectrin beta, non-erythrocytic 1)
- PTCH2 (patched 2)
- FAM20C (FAM20C golgi associated secretory pathway kinase)
- HRAS (HRas proto-oncogene, GTPase)
- CDKN1B (cyclin dependent kinase inhibitor 1B)
- BAP1 (BRCA1 associated deubiquitinase 1)
- KRT17 (keratin 17)
- KIT (KIT proto-oncogene, receptor tyrosine kinase)
- EPCAM (epithelial cell adhesion molecule)
- SDHB (succinate dehydrogenase complex iron sulfur subunit B)
- PTCH1 (patched 1)
- KCNH1 (potassium voltage-gated channel subfamily H member 1)
- NOTCH3 (notch receptor 3)
- SMO (smoothened, frizzled class receptor)
- ALK (ALK receptor tyrosine kinase)
- PLCD1 (phospholipase C delta 1)
- CASP10 (caspase 10)
- TERT (telomerase reverse transcriptase)
- NF1 (neurofibromin 1)
- TSC2 (TSC complex subunit 2)
- IL6ST (interleukin 6 cytokine family signal transducer)
- FASLG (Fas ligand)
- TGFBR2 (transforming growth factor beta receptor 2)
- PTEN (phosphatase and tensin homolog)
- FLNA (filamin A)
- PDGFB (platelet derived growth factor subunit B)
- FAM20A (FAM20A golgi associated secretory pathway pseudokinase)
- TSC1 (TSC complex subunit 1)
- CREB1 (cAMP responsive element binding protein 1)
- CDC73 (cell division cycle 73)
- RSPRY1 (ring finger and SPRY domain containing 1)
- FLCN (folliculin)
- ELMO2 (engulfment and cell motility 2)
- PDE11A (phosphodiesterase 11A)
- PRDM10 (PR/SET domain 10)
- APC (APC regulator of Wnt signaling pathway)
- MEN1 (menin 1)
- PIK3CA (phosphatidylinositol-4,5-bisphosphate 3-kinase catalytic subunit alpha)
- COL4A6 (collagen type IV alpha 6 chain)
- MSH6 (mutS homolog 6)
- PDGFRB (platelet derived growth factor receptor beta)
- NRAS (NRAS proto-oncogene, GTPase)
- COL4A5 (collagen type IV alpha 5 chain)
- KRAS (KRas proto-oncogene, GTPase)
- SMARCB1 (SWI/SNF related BAF chromatin remodeling complex subunit B1)
- AKT1 (AKT serine/threonine kinase 1)
- DHCR24 (24-dehydrocholesterol reductase)
- SMARCE1 (SWI/SNF related BAF chromatin remodeling complex subunit E1)
- SPRED1 (sprouty related EVH1 domain containing 1)
- REST (RE1 silencing transcription factor)
- PRLR (prolactin receptor)
- FAS (Fas cell surface death receptor)
- SOS1 (SOS Ras/Rac guanine nucleotide exchange factor 1)
- ANTXR2 (ANTXR cell adhesion molecule 2)
- TRAF7 (TNF receptor associated factor 7)
- MLH1 (mutL homolog 1)
- CDKN2B (cyclin dependent kinase inhibitor 2B)
- CTNNB1 (catenin beta 1)
- NF2 (NF2, moesin-ezrin-radixin like (MERLIN) tumor suppressor)

Set: HP_FIBROUS_TISSUE_NEOPLASM
Fibrous tissue neoplasm. Any neoplasm composed of fibrous tissue. [https://orcid.org/0000-0002-0736-9199]
Exact source: HP:0012316
